C19orf53 (Homo sapiens): relations recorded in curated interaction databases

C19orf53 interacts with ABCF1 (DIP) [PMID 26751641]; AP2A1 (DIP) [PMID 26751641]; APEX1 (BioGRID) [PMID 28986522]; CHD1 (DIP) [PMID 26751641]; COPB2 (DIP) [PMID 26751641]; DDX24 (DIP) [PMID 26751641]; DHX9 (DIP) [PMID 26751641]; ESR1 (IntAct/BioGRID) [PMID 31527615]; FOXA1 (BioGRID) [PMID 30572598]; FZR1 (BioGRID) [PMID 33306668]; GRB10 (IntAct/BioGRID) [PMID 31980649]; GRB7 (IntAct/BioGRID) [PMID 31980649]; H4C1 (BioGRID) [PMID 30804502]; H4C11 (BioGRID) [PMID 30804502]; H4C12 (BioGRID) [PMID 30804502]; H4C13 (BioGRID) [PMID 30804502]; H4C14 (BioGRID) [PMID 30804502]; H4C15 (BioGRID) [PMID 30804502]; H4C16 (BioGRID) [PMID 30804502]; H4C2 (BioGRID) [PMID 30804502]; H4C3 (BioGRID) [PMID 30804502]; H4C4 (BioGRID) [PMID 30804502]; H4C5 (BioGRID) [PMID 30804502]; H4C6 (BioGRID) [PMID 30804502]; H4C8 (BioGRID) [PMID 30804502].
C19orf53 interacts with H4C9 (BioGRID) [PMID 30804502]; HNRNPU (IntAct/BioGRID) [PMID 26496610]; IPO5 (BioGRID) [PMID 35271311]; KDM1A (IntAct/DIP) [PMID 26751641]; KIF2A (DIP) [PMID 26751641]; MAPT (IntAct/BioGRID) [PMID 26269332, 35063084]; MRPL34 (IntAct/BioGRID) [PMID 28514442]; MTHFD1 (DIP) [PMID 26751641]; MYC (BioGRID) [PMID 35013218]; MYCN (BioGRID) [PMID 35013218]; NIPSNAP2 (DIP) [PMID 26751641]; NUP133 (BioGRID) [PMID 26344197]; PLCB4 (DIP) [PMID 26751641]; POU5F1 (BioGRID) [PMID 26687479]; PRDX1 (DIP) [PMID 26751641]; RC3H1 (BioGRID) [PMID 30209976]; RC3H2 (BioGRID) [PMID 30209976]; SFPQ (DIP) [PMID 26751641]; SMC2 (DIP) [PMID 26751641]; SNRNP70 (BioGRID) [PMID 29802200]; SRSF3 (DIP) [PMID 26751641]; TAX1BP1 (BioGRID) [PMID 33545068]; TIMM23 (BioGRID) [PMID 33586084]; UBE2O (BioGRID) [PMID 36273042]; XRN2 (DIP) [PMID 26751641].
C19orf53 interacts with ZRANB1 (BioGRID) [PMID 35944360].